Organism: Caenorhabditis elegans
Source: WormBase anatomy annotations

Genes expressed here (2):
- mir-240 (ncRNA): WBPaper00041724
- mir-786 (ncRNA): WBPaper00041724

Structure: int9R
post-embryonic, binucleated int9R.
Identifier: WBbt:0008238
Parent terms: is a intestinal cell; is a syncytium
